Organism: Homo sapiens
Source: ChEA3 tissue library, lymphatic
Content: genes co-expressed with the factor in samples of this tissue

Co-expressed genes (300):
KIF1A, ATP6V0A4, SLC15A1, RSPH3, CABP7, MISP, GRM8, HTR1F, RIMS2, KLF2P4, LPO, MYT1L, RAB36, MYO15A, NANOGP1, KCNH6, PCLO, MSI1, LRTM2, THAP12P1, UNC79, NACA2, DBF4P1, GLP1R, C12orf56,
SEMA3E, NUFIP1P1, RP11-101E3.5, SLC8A2, SYT12, GAPDHP24, CDH26, RP11-360O19.5, HNRNPH1P3, CELF3, PCDHB18P, TMEM253, ASIC4, ACTL6B, RPS3AP34, SLC31A1P1, ZNF859P, ATP2B3, PLCE1, XPOTP1, PTTG3P, SSX9P, CFAP61, CELSR2, TRIM45,
RP11-886H22.1, SLITRK1, CLK2P1, SPMAP2, AC104131.1, POU4F2, SLC47A2, FAXC, PAICSP4, RPL18AP15, AP000361.2, HMGB1P46, BCO1, RP11-311D14.1, CHST9, KCNMB3P1, SEZ6L, RBFOX1, RAC1P4, RP11-65E22.2, USH2A, RPS2P48, RPS3AP39, KCNJ18, RP11-560B16.5,
SLC13A1, OSBPL9P2, NOS1AP, TPI1P1, RP4-614C10.1, ZMAT4, RP11-713C19.2, TTLL8, SALL3, RP11-25J3.2, CDK5R2, EZH2P1, OR4C13, IRX2, AL356806.3, SAGE2P, OR4D9, MCOLN3, AC136352.2, GRXCR1, CHCHD2P6, EIF4BP2, RP3-481A17.1, CRIPTOP2, RP1-136J15.5,
CCNB3P1, RIMBP2, LUZP4, SHC1P1, MTND5P8, AC016734.2, C2orf69P3, MTND1P35, ADAM24P, AL357140.1, DYNLL1P1, RP11-211A18.2, NEUROD4, REXO1L6P, RP11-272P10.3, ATOH1, SOX1, YPEL5P3, VN1R69P, CUL4AP1, FAM166AP2, RP11-552O4.2, AKIRIN1P1, OR7C1, SPATA46,
KCND2, RP11-447H19.2, SOD2P1, RP11-321E2.7, UBE2V1P11, RP11-551G24.3, UNCX, RP11-321E2.9, RP11-568G20.2, AK4P6, ATF4P3, CTC-575C13.4, AC092568.1, RP1-203P18.1, RP11-321E2.8, ZNF536, AC004022.8, RP5-837M10.1, C18orf63, SGO1P1, SINHCAFP2, VWC2, LINC03042, MC2R, ELAVL3,
HNRNPCP6, AC005477.1, SHISAL2B, YWHAEP5, KCTD9P3, MTCO1P21, RP11-234A1.1, FAM90A17, POLR3DP1, CBLL2, RP11-475E11.9, DPPA4, TMEM25, AC009948.7, RRM2P3, RP6-159A1.2, CNTNAP5, SKA2P1, CCER2, ZNF479, CEACAMP11, CICP9, RP11-617J18.1, RAX, RPL7P11,
KLHL10, ELOA3BP, CYCSP48, AQP10, HMGB1P11, ERC2, VTI1BP4, SNRPD2P1, RP4-792G4.3, PCDH8, RP11-249L21.4, RP11-1166P10.1, BCRP7, KRT18P20, TFAP2B, RP1-4G17.5, CELF4, RP11-697H10.1, PSAPL1, MTCO3P43, PRDX1P1, FDPSP2, RP11-656G20.1, ESRRG, TCP10L3,
BRAFP1, RP11-20I20.1, POU1F1, BARHL1, DPYSL5, PSG6, CTC-441N14.4, ZIM2, SYT8, DNAJB3P, PANX3, HEPACAM2, RP11-666O2.4, PBOV1, MTND3P22, RP1-99E18.2, DUX4L32, USH1G, SLC9A7P1, RP11-301G23.1, LRP8, HMGN2P3, TUBAP2, CEACAMP10, RP13-492C18.2,
RCOR2, RP13-638C3.6, ADAM11, ATP8A2, PSG9, ISL1, CD164L2, SYT14, RP11-488L18.1, IGFBPL1, DNAH11, DACH1, PCNPP5, PSG1, SPHAR, HSP90AA6P, CNPY1, CLEC18C, AHCYP4, RP11-160C18.2, GLB1L2, ADGRA1, H4C12, RP1-179P9.3, YWHAZP4,
YWHAZP2, CALB1, SCML2, PCSK2, SPATA31A7, SPDYE7P, RP11-79L9.2, PKIB, CRHR2, INSM1, LDHAL6FP, ACAN, NRXN1, TUBB8, YBX1P1, ONECUT2, HSPB9, PCDHB12, RP11-240E2.2, BEST2, STK32A, TAC3, INA, MAEL, ELAVL4,
FKBP9P1, KRT36, FEM1A, GRK7, POU5F1P4, NPM1P35, CDIN1, RGS8, SHC3, ZNF676, FCN2, LMOD2, FZD3, MAMSTR, ASB11, CYP2D8P, NOTUM, MTATP6P26, TEKT2, TMEM240, RP11-20I23.1, IGSF11, RP11-369K16.1, KSR2, GTF2IP11

Transcription factor: SIM1 (SIM bHLH transcription factor 1)
